Organism: Homo sapiens
Source: miEAA, miRWalk GO mature

microRNAs (34):
hsa-miR-100-5p, hsa-miR-106b-3p, hsa-miR-10a-5p, hsa-miR-10b-5p, hsa-miR-124-3p, hsa-miR-1260b, hsa-miR-1301-3p, hsa-miR-130b-3p, hsa-miR-132-3p, hsa-miR-144-3p, hsa-miR-155-5p, hsa-miR-16-5p, hsa-miR-181a-5p, hsa-miR-181b-5p, hsa-miR-18a-5p, hsa-miR-197-3p, hsa-miR-200c-3p, hsa-miR-21-5p, hsa-miR-218-5p, hsa-miR-31-3p, hsa-miR-320a-3p, hsa-miR-326, hsa-miR-335-5p, hsa-miR-34a-5p, hsa-miR-361-5p,
hsa-miR-4326, hsa-miR-505-3p, hsa-miR-615-3p, hsa-miR-744-5p, hsa-mir-877, hsa-miR-92a-3p, hsa-miR-93-5p, hsa-miR-99a-5p, hsa-miR-99b-5p

microRNA set: GO0032314 regulation of rac gtpase activity
